# UTP20

Organism: Homo sapiens
Source: miEAA, miRTarBase mature

microRNAs (13):
hsa-miR-373-5p, hsa-miR-616-5p, hsa-miR-16-5p, hsa-miR-98-5p, hsa-miR-3613-3p, hsa-miR-6778-3p, hsa-miR-614, hsa-miR-371b-5p, hsa-miR-6818-3p, hsa-miR-371a-5p, hsa-miR-1281, hsa-miR-1276, hsa-miR-372-5p
